Organism: Homo sapiens
Source: Harmonizome dataset DISEASES Text-mining Gene-Disease Association Evidence Scores
Set type: disease
Association: gene-disease associations from automated text-mining of biomedical literature
Measurement: association by text-mining

Genes (212):
CA8, ITPKC, CRP, PRTN3, MPO, ADA2, CD4, CD79A, PTCRA, TNF, S100A12, ITGAE, ALB, FOXP3, IL6, FCGR2A, PELI1, MEFV, VWA7, OR3A2, OR10J5, CNPY4, BLK, SELE, MMP9,
MLN, SNX24, CYCS, NLRP14, CCL3L1, IL10, CD209, CD86, PPP1R14C, ICAM1, CCL2, TNFRSF1B, SELL, TRAFD1, GOT1, GOT2, NAALADL2, CCR2, CD40, S100Z, CD69, CX3CR1, HSPD1, IL2RA, LNX1,
CCL21, HBE1, ITGAM, TLR2, IL1B, HLA-DOB, SULT4A1, CD180, CCR7, S100A9, FAM167A, RAB4B, KCNN2, BAG6, MMP3, ELANE, FCGR2B, TLR4, IL18, AGER, CSMD3, ITGAL, TIMP1, CMAHP, RPS8,
CAMK2D, PLAT, RETN, IL4, TNNI3, VCAM1, ACE, BATF3, F8, CLEC5A, SCD5, SMTN, MYD88, CDK5RAP3, CD47, DYNC1I2, HLA-DRB3, IL21R, CCR5, NOD1, ABHD16A, MIF, GRIN3A, ELP2, VEGFD,
NFAT5, S100A13, COPB2, TCTA, MT1H, ACKR3, ADM, ICAM3, LTBR, EHD1, CD19, SP140, CD177, TLR5, CLEC4C, ISG20, FCGR1A, ERAP1, LY96, TSPO, TLR9, F2, SLC11A1, SELP, SPEG,
IL12B, CD84, MMP24, IL1A, CD5L, USP6, CD80, IFNA2, PMF1, REN, CXCL13, IL15, CXCL10, LCK, CD1C, BET1, LTA, CASP3, MADCAM1, CCL22, SIRPA, HLA-B, CD276, VIPR2, CTLA4,
RIMS1, TGFBR2, IFNE, TPTE, HNRNPL, VWF, F3, CLMP, MMP1, TLR8, MICA, S100A6, CXCL8, ERV3-1, TNFSF13B, ITGA4, IL2, B2M, PRRC2A, FSTL1, HLA-C, HMOX1, GGT1, IFITM3, MMP12,
MMP2, TBX21, AMT, CILK1, APOA1, SEPTIN1, MSH5, MN1, PLS3, BHLHE41, MMP28, NLRP7, TAB1, CEACAM1, TPH2, C1QB, SERPINA3, ULBP1, LYZ, OPCML, TNFRSF18, CSMD1, BTNL2, CD83, CD40LG,
LAMP2, CD14, REV3L, GATA3, ZFHX3, TIMP2, PRF1, NAAA, SNORA29, CX3CL1, PCP2, IL1RN

Gene set: polyarteritis nodosa
